Organism: Drosophila melanogaster
Source: Gene Ontology annotations
Aspect: molecular function
Evidence codes: IDA direct assay; IEA electronic annotation; IMP mutant phenotype; ISS sequence or structural similarity; NAS non-traceable author statement

Genes annotated directly (17):
- SIFa (SIFamide): enables, NAS PMID:11381038
- Hug (Hugin): enables, NAS PMID:11381038
- AstCC (Allatostatin double C): enables, ISS PMID:19063967
- Lk (Leucokinin): enables, NAS PMID:11381038
- AstA (Allatostatin A): enables, NAS PMID:11381038
- ITP (Ion transport peptide): enables, NAS PMID:11381038
- Burs (Bursicon): enables, IMP PMID:15242619; IEA
- Sgsf (Salivary gland-derived secreted factor): enables, IMP PMID:35196492
- daw (dawdle): enables, IMP PMID:25284780; IMP PMID:29084242
- AstC (Allatostatin C): enables, ISS PMID:11263981
- Acp32CD (Accessory gland protein 32CD): enables, NAS PMID:9474779
- Acp98AB (Accessory gland protein 98AB): enables, NAS PMID:9474779
- Acp33A (Accessory gland-specific peptide 33A): enables, NAS PMID:9474779
- Acp36DE (Accessory gland protein 36DE): enables, NAS PMID:9474779
- SP (Sex Peptide): enables, NAS PMID:11381038; IEA
- Gpb5: enables, IDA (has input Lgr1) PMID:15890769; IEA
- Gpa2: enables, IDA (has input Lgr1) PMID:15890769

Genes annotated directly: enables, IEA (9):
Dh44, Ilp2, Ilp1, Akh, Ilp4, Pdf, Dup99B, Ilp5, Ilp3

Further genes annotated to more specific terms (22):
sNPF CCHa1 Nplp4 Ptth Dh31 Pburs Tk Mip ETH NPF amn Crz Dsk Capa CNMa Nplp2 Nplp1 CCHa2 Nplp3 Eh Proc Ms

GO term: hormone activity
The action characteristic of a hormone, any substance formed in very small amounts in one specialized organ or group of cells and carried (sometimes in the bloodstream) to another organ or group of cells in the same organism, upon which it has a specific regulatory action. The term was originally applied to agents with a stimulatory physiological action in vertebrate animals (as opposed to a chalone, which has a depressant action). Usage is now extended to regulatory compounds in lower animals and plants, and to synthetic substances having comparable effects; all bind receptors and trigger some biological process.
Identifier: GO:0005179
Parent terms: is a receptor ligand activity
Child terms with annotated genes: neuropeptide hormone activity (29); diuretic hormone activity (4); myostimulatory hormone activity (2); myoinhibitory hormone activity (1)
